carbohydrate metabolic process
Candidozyma auris, Gene Ontology annotations

The chemical reactions and pathways involving carbohydrates, any of a group of organic compounds based of the general formula Cx(H2O)y.

Identifier: GO:0005975
Synonyms: carbohydrate metabolism
Parent terms: is a primary metabolic process
Child terms with annotated genes: polysaccharide metabolic process (16); monosaccharide metabolic process (27); glycerol metabolic process (5); glyoxylate cycle (1); oligosaccharide metabolic process (13); carbohydrate biosynthetic process (22); carbohydrate catabolic process (20)
Aspect: biological process
Evidence codes: IEA electronic annotation

Genes annotated directly: acts upstream of or within, IEA (117):
- B9J08_000365
- B9J08_000695
- B9J08_000895
- B9J08_000994
- B9J08_001003
- B9J08_001255
- B9J08_001301
- B9J08_001324
- B9J08_001383
- B9J08_001418
- B9J08_001665
- B9J08_001901
- B9J08_001985
- B9J08_002183
- B9J08_002188
- B9J08_002240
- B9J08_002392
- B9J08_002452
- B9J08_002477
- B9J08_002512
- B9J08_002566
- B9J08_002596
- B9J08_002670
- B9J08_002707
- B9J08_002761
- B9J08_002986
- B9J08_003228
- B9J08_003276
- B9J08_003347
- B9J08_003397
- B9J08_003449
- B9J08_003573
- B9J08_003684
- B9J08_003728
- B9J08_003799
- B9J08_003809
- B9J08_003836
- B9J08_003837
- B9J08_003852
- B9J08_004015
- B9J08_004308
- B9J08_004380
- B9J08_004410
- B9J08_004534
- B9J08_004841
- B9J08_005134
- B9J08_005163
- B9J08_005226
- B9J08_005228
- B9J08_005314
- B9J08_005339
- B9J08_005469
- B9J08_005578
- B9J08_005581
- CJI97_000060
- CJI97_000384
- CJI97_000679
- CJI97_000695
- CJI97_000765
- CJI97_000913
- CJI97_000936
- CJI97_000977
- CJI97_001013
- CJI97_001023
- CJI97_001097
- CJI97_001129
- CJI97_001186
- CJI97_001221
- CJI97_001304
- CJI97_001351
- CJI97_001599
- CJI97_001645
- CJI97_001783
- CJI97_001936
- CJI97_002020
- CJI97_002057
- CJI97_002111
- CJI97_002170
- CJI97_002562
- CJI97_002631
- CJI97_002650
- CJI97_002685
- CJI97_002723
- CJI97_002760
- CJI97_002816
- CJI97_003057
- CJI97_003192
- CJI97_003275
- CJI97_003278
- CJI97_003286
- CJI97_003326
- CJI97_003351
- CJI97_003472
- CJI97_003523
- CJI97_003540
- CJI97_003646
- CJI97_003759
- CJI97_003802
- CJI97_003871
- CJI97_003881
- CJI97_003909
- CJI97_003910
- CJI97_004008
- CJI97_004370
- CJI97_004443
- CJI97_004473
- CJI97_004611
- CJI97_004918
- CJI97_004974
- CJI97_005218
- CJI97_005247
- CJI97_005308
- CJI97_005310
- CJI97_005321
- CJI97_005327
- CJI97_005398
- FBA1 (fructose-bisphosphate aldolase FBA1)

Further genes annotated to more specific terms (61):
- CJI97_004438
- CJI97_002654
- B9J08_001368
- CJI97_002993
- CJI97_003705
- B9J08_000049
- CJI97_005284
- B9J08_003371
- CJI97_001280
- XOG1 (glucan 1,3-beta-glucosidase)
- PMR1 (Ca(2+)/Mn(2+)-transporting P-type ATPase PMR1)
- CJI97_002534
- CJI97_000983
- KRE6
- B9J08_001227
- CJI97_003422
- B9J08_000954
- B9J08_003632
- CJI97_002357
- KRE6b
- CJI97_000365
- B9J08_004550
- B9J08_000114
- FKS1
- CJI97_001379
- CJI97_004079
- CJI97_002521
- CJI97_000119
- CJI97_004461
- B9J08_003943
- CJI97_003446
- CJI97_001230
- CJI97_001236
- CJI97_000275
- CJI97_001542
- FKS2
- CJI97_002722
- B9J08_001374
- CJI97_004902
- B9J08_002669
- CJI97_004371
- CJI97_000776
- B9J08_002350
- CJI97_005384
- B9J08_000050
- CJI97_000696
- VAN1 (Van1p)
- CJI97_000809
- B9J08_005300
- CJI97_005012
- B9J08_000775
- CJI97_003381
- CJI97_001045
- PGA4 (1,3-beta-glucanosyltransferase)
- CJI97_000973
- CJI97_001040
- B9J08_001695
- B9J08_000384
- B9J08_003306
- B9J08_001875
- CJI97_003857
